# armadillo repeat domain binding (GO:0070016)

Organism: Mus musculus
Source: miEAA, GO Annotations indirect mature

microRNAs (19):
mmu-miR-449a-5p, mmu-miR-362-5p, mmu-miR-215-5p, mmu-miR-17-5p, mmu-miR-15a-5p, mmu-miR-124-3p, mmu-miR-340-5p, mmu-miR-155-5p, mmu-miR-210-3p, mmu-miR-19b-3p, mmu-miR-703, mmu-miR-344d-3p, mmu-miR-29b-3p, mmu-miR-410-3p, mmu-miR-126a-5p, mmu-miR-26b-5p, mmu-miR-466f-3p, mmu-miR-344e-3p, mmu-miR-24-3p
